transmembrane receptor protein serine/threonine kinase binding
Homo sapiens, Harmonizome dataset GO Molecular Function Annotations

Interacting selectively and non-covalently with a receptor that spans a cell membrane and possesses protein serine/threonine kinase activity. (Gene Ontology, GO_0070696)

Link: http://amigo.geneontology.org/amigo/term/GO:0070696
Set type: molecular function
Association: gene-molecular function associations from curated gene annotations
Measurement: association by literature curation

Genes (13):
INHBA NODAL BMP8B BMP6 BMP2 BMP5 BMP3 SMAD6 BMP4 SYNJ2BP BMP7 BMP8A MAGI2
